Organism: Drosophila melanogaster
Source: FlyBase phenotype annotations (phenotypic class, or the anatomical structure affected)

Genes whose perturbation gives this phenotype (45):
- ana1 (anastral spindle 1): ana1<mecB> PMID:19293139
- asl (asterless): asl<mecD> PMID:18854586
- Atat (alpha-tubulin acetylase): Atat<MI10200> (P-stage) PMID:32589908
- betaTub85D (beta-Tubulin at 85D): βTub85D<6>; βTub85D<8>; βTub85D<7>; 1 more
- Bug22 (Basal body up regulated gene 22): Bug22<KO> PMID:24414207
- Cds (CDP-diacylglycerol synthase): Cds<CB-0128-3> PMID:26791243
- Cep135 (Centrosomal protein 135kDa): Cep135<c04199> PMID:19321663; Cep135<c04199> PMID:22898782
- Cep290 (Centrosomal protein 290kDa): Cep290<mecH> PMID:25447994
- Cep89 (Centrosomal protein 89kDa): Cep89<2> PMID:36669498; Cep89<26-6> PMID:36669498
- Cep97 (Centrosomal protein 97kDa): Cep97<Δ> PMID:37729913; Cep97<Δ> (P-stage) PMID:32589908
- CG10137 (uncharacterized protein): Cep104<Δ> PMID:37729913
- cmb (combover): cmb<KO> PMID:40396915
- Cog7 (Component of oligomeric golgi complex 7): Cog7<unspecified> PMID:22946051
- Cyp40 (Cyclophilin 40): Cyp40<KO> PMID:33176138
- Cyt-c-d (Cytochrome c distal): Cyt-c-d<bln1> PMID:14737191
- Fmr1 (Fragile X messenger ribonucleoprotein 1): Fmr1<Δ50M> PMID:20442204; Fmr1<Δ50M> PMID:15183715
- fwd (four wheel drive): fwd<unspecified> PMID:10934029
- Grip163 (Grip163): Grip163<Δ11> PMID:39448788
- HDAC6 (Histone deacetylase 6): HDAC6<KO> (P-stage) PMID:32589908
- hmw (hemingway): hmw<1> PMID:24554765
- Hsp83 (Heat shock protein 83): Hsp83<08445> PMID:10049923
- kl-3 (male fertility factor kl3): kl-3<28> PMID:9755204; kl-3<61> PMID:9755204; kl-3<104b> PMID:9755204
- lup-1 (loop unfolding protein-1): lup-1<HB223> PMID:15338233
- lup-2 (loop unfolding protein-2): lup-2<HB267> PMID:15338233
- ms(1)1 (male sterile (1) 1): ms(1)1<1>
- ms(1)16 (male sterile (1) 16): ms(1)16<1>
- ms(2)10R (male sterile (2) 10R): ms(2)10R<1> PMID:4622315
- ms(3)10R (male sterile (3) 10R): ms(3)10R<1> PMID:4210598
- nsr (novel spermatogenesis regulator): nsr<null> PMID:21203494
- Nup154 (Nucleoporin 154kD): Nup154<tlp1> PMID:9732281; Nup154<tlp2> PMID:9732281
- park (parkin): park<25> PMID:17123504
- Rsbp15 (Radial spoke binding protein 15): Rsbp15<KO> PMID:31281031
- Rsph1 (Radial spoke head protein 1): Rsph1<Δ290> PMID:31281031
- Rsph3 (Radial spoke head protein 3): Rsph3<Δ3-5> PMID:31281031
- Rsph4a (Radial spoke head protein 4a): Rsph4a<Δ409> PMID:31281031
- Rsph9 (Radial spoke head protein 9): Rsph9<Δ235> PMID:31281031
- SAK (Sak kinase): SAK<c06612> PMID:16326102
- Sirt2 (Sirtuin 2): Sirt2<5B-2-35> (P-stage) PMID:32589908
- tilB (touch insensitive larva B): tilB<2> PMID:10934246; tilB<1> PMID:10934246
- tous (testes of unusual size): tous<MB01614> PMID:34822845
- twy (twitchy): twy<57-2> PMID:36669498
- unc (uncoordinated): unc<unspecified> PMID:15226257
- wam (wampa): wam<KO> PMID:32387369
- Wdr92 (WD repeat domain 92): Wdr92<X2> PMID:29743191
- wrl (whirligig): wrl<1>

Phenotype: spermatid axoneme
Flagellar organelle that grows out from the basal body embedded at the base of the nucleus, on an onion stage spermatid. It elongates throughout the elongation stage to extend the length of the sperm tail. It is surrounded by a double membrane (axonemal sheath) and has the characteristic 9+2 disposition, with 9 outer doublet microtubules surrounding a central pair of singlet microtubules. During development, a projection from each doublet microtubule extends to form an accessory microtubule which becomes densely stained. Radial spokes develop that connect the outer doublets with the central region of the axoneme.
Identifier: FBbt:00004950
Synonyms: axial filament
Parent terms: is a cell component; is a male-specific anatomical entity; part of axial complex
